TREML2
Homo sapiens, Harmonizome dataset Pathway Commons Protein-Protein Interactions

triggering receptor expressed on myeloid cells-like 2. TREML2 is located in a gene cluster on chromosome 6 with the single Ig variable (IgV) domain activating receptors TREM1 (MIM 605085) and TREM2 (MIM 605086), but it has distinct structural and functional properties (Allcock et al., 2003 [PubMed 12645956]).[supplied by OMIM, Mar 2008] (NCBI Entrez Gene Database, 79865)

Link: http://www.ncbi.nlm.nih.gov/gene/79865
Set type: interacting protein
Association: protein-protein associations from low-throughput or high-throughput protein-protein interaction data
Measurement: association by data aggregation

Genes (100):
- SERPINA1 (serpin family A member 1)
- PIGR (polymeric immunoglobulin receptor)
- APMAP (adipocyte plasma membrane associated protein)
- NPC1 (NPC intracellular cholesterol transporter 1)
- CD36 (CD36 molecule (CD36 blood group))
- TUBB (tubulin beta class I)
- STOM (stomatin)
- SUMF1 (sulfatase modifying factor 1)
- SEL1L (SEL1L adaptor subunit of SYVN1 ubiquitin ligase)
- SCARB2 (scavenger receptor class B member 2)
- STT3B (STT3 oligosaccharyltransferase complex catalytic subunit B)
- PLA2G15 (phospholipase A2 group XV)
- PPT1 (palmitoyl-protein thioesterase 1)
- ASAH1 (N-acylsphingosine amidohydrolase 1)
- MARCKS (myristoylated alanine rich protein kinase C substrate)
- CLU (clusterin)
- A2M (alpha-2-macroglobulin)
- ATP6AP1 (ATPase H+ transporting accessory protein 1)
- EYS (EGF-like photoreceptor maintenance factor)
- CLN5 (CLN5 lysosomal BMP synthase)
- LGALS3BP (galectin 3 binding protein)
- COLGALT1 (collagen beta(1-O)galactosyltransferase 1)
- LNPEP (leucyl and cystinyl aminopeptidase)
- EMC1 (ER membrane protein complex subunit 1)
- DNASE2 (deoxyribonuclease 2, lysosomal)
- DPP7 (dipeptidyl peptidase 7)
- PLXNB2 (plexin B2)
- HEXA (hexosaminidase subunit alpha)
- LAMC1 (laminin subunit gamma 1)
- CD276 (CD276 molecule)
- ADNP (activity dependent neuroprotector homeobox)
- TUBB4A (tubulin beta 4A class IVa)
- GAA (alpha glucosidase)
- NCSTN (nicastrin)
- PIGS (phosphatidylinositol glycan anchor biosynthesis class S)
- NUP210 (nucleoporin 210)
- TSPEAR (thrombospondin type laminin G domain and EAR repeats)
- P4HTM (prolyl 4-hydroxylase, transmembrane)
- STT3A (STT3 oligosaccharyltransferase complex catalytic subunit A)
- CRTAP (cartilage associated protein)
- LAMP1 (lysosome associated membrane protein 1)
- TXNDC15 (thioredoxin domain containing 15)
- DSG1 (desmoglein 1)
- GNS (glucosamine (N-acetyl)-6-sulfatase)
- SGSH (N-sulfoglucosamine sulfohydrolase)
- CD44 (CD44 molecule (IN blood group))
- PLOD2 (procollagen-lysine,2-oxoglutarate 5-dioxygenase 2)
- CD109 (CD109 molecule)
- ITGB1 (integrin subunit beta 1)
- FKBP10 (FKBP prolyl isomerase 10)
- SUN2 (Sad1 and UNC84 domain containing 2)
- ERO1A (endoplasmic reticulum oxidoreductase 1 alpha)
- PIGT (phosphatidylinositol glycan anchor biosynthesis class T)
- ITGA5 (integrin subunit alpha 5)
- ITGAV (integrin subunit alpha V)
- GLMP (glycosylated lysosomal membrane protein)
- PSAP (prosaposin)
- CLPTM1 (CLPTM1 regulator of GABA type A receptor forward trafficking)
- L1CAM (L1 cell adhesion molecule)
- BSG (basigin (Ok blood group))
- SETD3 (SET domain containing 3, actin N3(tau)-histidine methyltransferase)
- PLOD1 (procollagen-lysine,2-oxoglutarate 5-dioxygenase 1)
- SCARB1 (scavenger receptor class B member 1)
- FBN1 (fibrillin 1)
- P3H1 (prolyl 3-hydroxylase 1)
- MAN2B1 (mannosidase alpha class 2B member 1)
- COL5A1 (collagen type V alpha 1 chain)
- FOLR1 (folate receptor alpha)
- VPS37C (VPS37C subunit of ESCRT-I)
- FKBP9 (FKBP prolyl isomerase 9)
- PCYOX1 (prenylcysteine oxidase 1)
- LAMP2 (lysosome associated membrane protein 2)
- ATP1B3 (ATPase Na+/K+ transporting subunit beta 3)
- TMX3 (thioredoxin related transmembrane protein 3)
- BTN2A1 (butyrophilin subfamily 2 member A1)
- POFUT4 (protein O-fucosyltransferase 4)
- HYOU1 (hypoxia up-regulated 1)
- P4HA1 (prolyl 4-hydroxylase subunit alpha 1)
- ITGA3 (integrin subunit alpha 3)
- GUSB (glucuronidase beta)
- LAMA5 (laminin subunit alpha 5)
- M6PR (mannose-6-phosphate receptor, cation dependent)
- BTD (biotinidase)
- TPP1 (tripeptidyl peptidase 1)
- PODXL2 (podocalyxin like 2)
- NOMO1 (NODAL modulator 1)
- TPBG (trophoblast glycoprotein)
- IGF2R (insulin like growth factor 2 receptor)
- ACP2 (acid phosphatase 2, lysosomal)
- SSR1 (signal sequence receptor subunit 1)
- NCEH1 (neutral cholesterol ester hydrolase 1)
- CTSD (cathepsin D)
- HSPA13 (heat shock protein family A (Hsp70) member 13)
- GBA1 (glucosylceramidase beta 1)
- SLC3A2 (solute carrier family 3 member 2)
- ADGRE5 (adhesion G protein-coupled receptor E5)
- TFRC (transferrin receptor)
- ECE1 (endothelin converting enzyme 1)
- SIAE (sialic acid acetylesterase)
- PLOD3 (procollagen-lysine,2-oxoglutarate 5-dioxygenase 3)
